CORUM
Organism: Homo sapiens
Source: Enrichr
Each entry lists subunits of a protein complex or assembly.

TREX complex (human): DDX39B, THOC2, THOC1, ALYREF, THOC3, THOC6, THOC5, THOC7
TRF-Rap1 complex I, 2MD (human): LOC646359, TNKS, TINF2, TERF2, POT1, TERF2IP
TRF1 telomere length regulation complex (human): LOC646359, TINF2, TNKS
TRF1-TIN2 complex (human): ACD, LOC646359, TINF2, POT1
TRF2-Ku complex (human): XRCC5, XRCC6, TERF2
TRF2-Rap1 complex III (human): TERF2, TERF2IP
TRIB3-DDIT3 complex (human): DDIT3, TRIB3
TRIKA2 protein kinase complex (TAK1, TAB1, TAB2) (human): TAB2, TAB1, MAP3K7
TRIM27-RB1 complex (human): RB1, TRIM27
TRP1-G alpha-11-IP3R3-CAV1 signaling complex (human): GNA11, CAV1, ITPR3, TRPC1
TRPC1-STIM1-ORAI1 complex (human): CTNND2, TRPC1, ORAI1
TRPC1-TRPC3-TRPC7 complex (human): TRPC7, TRPC3, TRPC1
TRPC3-TRPC4 channel complex, redox-sensitive (human): TRPC4, TRPC3
TRRAP-BAF53-HAT complex (human): TRRAP, ACTL6A
TSC1-TSC2 complex (human): TSC2, TSC1
Tacc1-chTOG-AuroraA  complex (human): AURKAP1, TACC1, CKAP5
Tankyrin 1-tankyrin 2-TRF1 complex (human): LOC646359, TNKS, TNKS2
Telosome complex (human): ACD, LOC646359, TINF2, TERF2, POT1, TERF2IP
Ternary complex (GATA4, SRF, MYOCD) (human): MYOCD, SRF, GATA4
Ternary complex (LRRC7, CAMK2a, ACTN4) (human): ACTN4, CAMK2A, LRRC7
Ternary complex (TRAF2, FADD, TRADD) (human): TRADD, FADD, TRAF2
Tetrameric COG subcomplex (human): PDF, COG7, COG6, COG5
Toposome (human): PRPF8, DHX9, TOP2A, DDX21, SSRP1, HNRNPC, SRPK1
TorsinA-TorsinB complex (human): TOR1A, TOR1B
Tumor necrosis factor receptor 1 signaling complex (human): TRADD, TRAF2, BIRC2, TNFRSF1A
ULBP1-KLRK1-HCST complex (human): KLRK1, HCST, ULBP1
USP1-UAF1 complex (human): WDR48, USP1
UTM-SGCE-DAG1-CAV1-NOS3 complex (human): SGCE, NOS3, CAV1, DAG1, UTRN
Ubiquilin-proteasome complex (human): PSMA6, PSMA2, PSMA1, UBQLN2, UBE3A, UBQLN1
Ubiquitin E3 ligase (AHR, ARNT, DDB1, TBL3, CUL4B, RBX1) (human): CUL4B, DDB1, TBL3, ARNT, AHR, RBX1
Ubiquitin E3 ligase (ASB1, TCEB1, TCEB2, CUL5, RNF7) (human): CUL5, ELOB, RNF7, ELOC, ASB1
Ubiquitin E3 ligase (ASB12, TCEB1, TCEB2, CUL5, RNF7) (human): CUL5, ASB12, ELOB, RNF7, ELOC
Ubiquitin E3 ligase (ASB2, TCEB1, TCEB2, CUL5, RNF7) (human): CUL5, ELOB, RNF7, ELOC, ASB2
Ubiquitin E3 ligase (ASB6, TCEB1, TCEB2, CUL5, RNF7) (human): CUL5, ELOB, RNF7, ELOC, ASB6
Ubiquitin E3 ligase (ASB7, TCEB1, TCEB2, CUL5, RNF7) (human): CUL5, ASB7, ELOB, RNF7, ELOC
Ubiquitin E3 ligase (BMI1, SPOP, CUL3) (human): CUL3, SPOP, BMI1
Ubiquitin E3 ligase (CDC34, CUL1, RBX1) (human): CDC34, CUL1, RBX1
Ubiquitin E3 ligase (CDC34, NEDD8, BTRC, CUL1, SKP1A, RBX1) (human): LOC100128775, CUL1, BTRC, SKP1, RBX1
Ubiquitin E3 ligase (CDT1, DDB1, CUL4A, RBX1) (human): CUL4A, DDB1, CDT1, RBX1
Ubiquitin E3 ligase (CHEK1, CUL1) (human): CHEK1, CUL1
